palmitoyl-CoA ligase activity (GO:0090433)
Homo sapiens, miEAA, GO Annotations indirect mature

microRNAs (137):
hsa-miR-1-3p, hsa-miR-100-5p, hsa-miR-103a-2-5p, hsa-miR-106a-5p, hsa-miR-106b-5p, hsa-miR-129-5p, hsa-miR-1298-5p, hsa-miR-130a-3p, hsa-miR-130b-3p, hsa-miR-132-3p, hsa-miR-142-3p, hsa-miR-144-3p, hsa-miR-16-1-3p, hsa-miR-16-5p, hsa-miR-17-5p, hsa-miR-1827, hsa-miR-186-5p, hsa-miR-190a-3p, hsa-miR-1910-3p, hsa-miR-193b-5p, hsa-miR-19a-3p, hsa-miR-19b-3p, hsa-miR-200b-3p, hsa-miR-200c-3p, hsa-miR-205-5p,
hsa-miR-20a-5p, hsa-miR-20b-5p, hsa-miR-212-3p, hsa-miR-221-3p, hsa-miR-23a-3p, hsa-miR-2467-3p, hsa-miR-26a-1-3p, hsa-miR-26a-5p, hsa-miR-26b-5p, hsa-miR-301a-3p, hsa-miR-301b-3p, hsa-miR-30a-5p, hsa-miR-3121-5p, hsa-miR-3163, hsa-miR-3170, hsa-miR-3183, hsa-miR-3191-5p, hsa-miR-326, hsa-miR-329-5p, hsa-miR-330-5p, hsa-miR-335-5p, hsa-miR-33a-5p, hsa-miR-33b-5p, hsa-miR-340-5p, hsa-miR-34a-5p,
hsa-miR-3612, hsa-miR-3658, hsa-miR-3662, hsa-miR-3666, hsa-miR-3680-3p, hsa-miR-3680-5p, hsa-miR-369-3p, hsa-miR-374a-5p, hsa-miR-374b-5p, hsa-miR-375-3p, hsa-miR-377-5p, hsa-miR-378a-3p, hsa-miR-3977, hsa-miR-410-3p, hsa-miR-4252, hsa-miR-4257, hsa-miR-429, hsa-miR-4295, hsa-miR-4477a, hsa-miR-448, hsa-miR-450b-5p, hsa-miR-454-3p, hsa-miR-4723-3p, hsa-miR-4731-5p, hsa-miR-4740-3p,
hsa-miR-4746-3p, hsa-miR-4789-3p, hsa-miR-4798-3p, hsa-miR-5011-5p, hsa-miR-507, hsa-miR-518a-5p, hsa-miR-518c-5p, hsa-miR-519a-3p, hsa-miR-519b-3p, hsa-miR-519c-3p, hsa-miR-519d-3p, hsa-miR-526b-3p, hsa-miR-527, hsa-miR-548ac, hsa-miR-548ae-3p, hsa-miR-548ah-3p, hsa-miR-548aj-3p, hsa-miR-548am-3p, hsa-miR-548aq-3p, hsa-miR-548az-5p, hsa-miR-548bb-3p, hsa-miR-548d-3p, hsa-miR-548h-3p, hsa-miR-548j-3p, hsa-miR-548t-5p,
hsa-miR-548x-3p, hsa-miR-548z, hsa-miR-551b-5p, hsa-miR-552-3p, hsa-miR-557, hsa-miR-5582-3p, hsa-miR-5692b, hsa-miR-5692c, hsa-miR-5694, hsa-miR-578, hsa-miR-580-5p, hsa-miR-586, hsa-miR-6086, hsa-miR-650, hsa-miR-6507-5p, hsa-miR-6511a-3p, hsa-miR-6511a-5p, hsa-miR-6511b-3p, hsa-miR-655-5p, hsa-miR-6715a-3p, hsa-miR-6715b-3p, hsa-miR-6729-3p, hsa-miR-6764-3p, hsa-miR-6769b-3p, hsa-miR-6807-5p,
hsa-miR-6817-3p, hsa-miR-6824-3p, hsa-miR-6855-5p, hsa-miR-6885-3p, hsa-miR-6892-3p, hsa-miR-7151-3p, hsa-miR-7155-5p, hsa-miR-764, hsa-miR-8084, hsa-miR-8485, hsa-miR-93-5p, hsa-miR-96-3p
